Organism: Xenopus laevis
Source: Alliance of Genome Resources disease annotations
Evidence codes: IEA electronic annotation

Associated genes (2):
- scn4b.L (sodium voltage-gated channel beta subunit 4 L homeolog): implicated via orthology, IEA based on SCN4B (Hsa)
- scn4b.S (sodium voltage-gated channel beta subunit 4 S homeolog): implicated via orthology, IEA based on SCN4B (Hsa)

Disease: long QT syndrome 10
A long QT syndrome that has material basis in dominant inheritance of mutation in the SCN4B gene on chromosome 11q23.3.
Identifier: DOID:0110651
Synonyms: LQT10; SCN4B-RELATED CONDITION
Parent terms: is a autosomal dominant disease; is a long QT syndrome
